Organism: Rattus norvegicus
Source: Alliance of Genome Resources disease annotations
Evidence codes: IEA electronic annotation

Associated genes (1):
- Agxt (alanine--glyoxylate aminotransferase): implicated via orthology, IEA based on AGXT (Hsa), Agxt (Dme), Agxt (Mmu)

Disease: primary hyperoxaluria type 1
A primary hyperoxaluria characterized by failure to transaminate glyoxylate resulting in accumulation of calcium oxalate in various tissues that has material basis in homozygous or compound heterozygous mutation in the AGXT gene on chromosome 2q37.3.
Identifier: DOID:0111670
Synonyms: alanine-glyoxylate aminotransferase deficiency; glycolic aciduria; Hepatic AGT Deficiency; HP1; Oxalosis 1; oxalosis I
Parent terms: is a primary hyperoxaluria
